Phenotype: Recurrent infection of the gastrointestinal tract
Species: Homo sapiens
Database: Human Phenotype Ontology gene annotations
Description: Recurrent infection of the gastrointestinal tract.
Identifier: HP:0004798
Synonyms: Recurrent gastrointestinal infections; Recurrent infection of the GI tract
Parent terms: is a Recurrent infections; is a Unusual gastrointestinal infection
Child terms with annotated genes: Helicobacter pylori infection (5); Frequent Giardia lamblia infestation (2); Recurrent gastroenteritis (14)

Genes with this phenotype in their diseases (21):
- CIITA (class II major histocompatibility complex transactivator): Immunodeficiency by defective expression of MHC class II (ORPHA:572, very frequent)
- AICDA (activation induced cytidine deaminase): hyper-IgM syndrome type 2 (OMIM:605258, 18/18)
- COG4 (component of oligomeric golgi complex 4): COG4-CDG (ORPHA:263501, occasional); COG4-congenital disorder of glycosylation (OMIM:613489, occasional)
- RFXANK (regulatory factor X associated ankyrin containing protein): Immunodeficiency by defective expression of MHC class II (ORPHA:572, very frequent)
- JAK3 (Janus kinase 3): T-B+NK- severe combined immunodeficiency due to JAK3 deficiency (ORPHA:35078, occasional)
- RFX5 (regulatory factor X5): Immunodeficiency by defective expression of MHC class II (ORPHA:572, very frequent)
- TNFRSF13B (TNF receptor superfamily member 13B): Immunoglobulin A Deficiency 2 (OMIM:609529)
- NFKBIA (NFKB inhibitor alpha): ectodermal dysplasia and immunodeficiency 2 (OMIM:612132)
- CLPB (ClpB family mitochondrial disaggregase): Autosomal dominant severe congenital neutropenia (ORPHA:486, frequent)
- NBN (nibrin): Nijmegen breakage syndrome (OMIM:251260)
- GFI1 (growth factor independent 1 transcriptional repressor): Autosomal dominant severe congenital neutropenia (ORPHA:486, frequent)
- C1GALT1C1 (C1GALT1 specific chaperone 1): hemolytic uremic syndrome, atypical, 8, with rhizomelic short stature (OMIM:301110, 1/2)
- RFXAP (regulatory factor X associated protein): Immunodeficiency by defective expression of MHC class II (ORPHA:572, very frequent)
- TCIRG1 (T cell immune regulator 1, ATPase H+ transporting V0 subunit a3): Autosomal dominant severe congenital neutropenia (ORPHA:486, frequent)
- SPINK5 (serine peptidase inhibitor Kazal type 5): Netherton syndrome (OMIM:256500, 6/9)
- SRP19 (signal recognition particle 19): Autosomal dominant severe congenital neutropenia (ORPHA:486, frequent)
- FOXN1 (forkhead box N1): T-cell immunodeficiency with thymic aplasia (ORPHA:83471, frequent)
- IL21R (interleukin 21 receptor): cryptosporidiosis-chronic cholangitis-liver disease syndrome (OMIM:615207, 4/4)
- TAP2 (transporter 2, ATP binding cassette subfamily B member): MHC CLASS I DEFICIENCY 2 (OMIM:620813, 1/1)
- ELANE (elastase, neutrophil expressed): Autosomal dominant severe congenital neutropenia (ORPHA:486, frequent)
- ZAP70 (zeta chain of T cell receptor associated protein kinase 70): Combined immunodeficiency due to ZAP70 deficiency (ORPHA:911, frequent)

Further genes annotated to more specific terms (20):
- CORIN (corin, serine peptidase)
- BLM (BLM RecQ like helicase)
- ADAT3 (adenosine deaminase tRNA specific 3)
- CD3G (CD3 gamma subunit of T-cell receptor complex)
- NFKB2 (nuclear factor kappa B subunit 2)
- IFNGR1 (interferon gamma receptor 1)
- SLC35C1 (solute carrier family 35 member C1)
- STOX1 (storkhead box 1)
- FLT1 (fms related receptor tyrosine kinase 1)
- SEC61A1 (SEC61 translocon subunit alpha 1)
- ADAM17 (ADAM metallopeptidase domain 17)
- MAN2B1 (mannosidase alpha class 2B member 1)
- DOCK11 (dedicator of cytokinesis 11)
- SP110 (SP110 nuclear body protein)
- FOXP3 (forkhead box P3)
- DCLRE1C (DNA cross-link repair 1C)
- CARMIL2 (capping protein regulator and myosin 1 linker 2)
- CD3E (CD3 epsilon subunit of T-cell receptor complex)
- IRF9 (interferon regulatory factor 9)
- VPS33A (VPS33A core subunit of CORVET and HOPS complexes)
